# nucleate erythrocyte development

Organism: Macaca mulatta
Source: Gene Ontology annotations
Aspect: biological process
Evidence codes: IBA biological aspect of ancestor

The process aimed at the progression of a nucleate erythrocyte over time, from initial commitment of the cell to a specific fate, to the fully functional differentiated cell.

Genes annotated directly (1):
- SMIM1 (small integral membrane protein 1): involved in, IBA

Identifier: GO:0048823
Synonyms: nucleate RBC development; nucleate red blood cell development
Parent terms: is a erythrocyte development; part of nucleate erythrocyte differentiation
